Organism: Homo sapiens
Source: Probes & Drugs

Targets (4):
- MMP1 (matrix metallopeptidase 1): biochemical pActivity 4.94
- MMP2 (matrix metallopeptidase 2): biochemical pActivity 5.0
- MMP9 (matrix metallopeptidase 9): biochemical pActivity 4.44
- MMP13 (matrix metallopeptidase 13): biochemical pActivity 5.62

Compound: MMPI-1154
